Organism: Homo sapiens
Source: TFLink, small-scale evidence

Targets (74):
- ABCB1 (ATP binding cassette subfamily B member 1): inferred by curator [TRRUST]; PMID 19435809, 29087512, 20037778
- ALOX15 (arachidonate 15-lipoxygenase): inferred by curator [TRRUST]; PMID 29087512, 19198625
- APOC3 (apolipoprotein C3): chromatin immunoprecipitation assay, inferred by curator [GTRD, TRRUST]; PMID 20516075, 29087512, 27924024
- AR (androgen receptor): inferred by curator [TRRUST]; PMID 11971970, 29087512
- BAMBI (BMP and activin membrane bound inhibitor): chromatin immunoprecipitation assay, inferred by curator [ReMap, TRRUST]; PMID 29087512, 29126285, 24448807
- BCL2A1 (BCL2 related protein A1): inferred by curator [TRRUST]; PMID 29087512, 17000776
- BIRC3 (baculoviral IAP repeat containing 3): chromatin immunoprecipitation assay, inferred by curator [GTRD, ReMap, TRRUST]; PMID 29087512, 29126285, 27924024, 17000776
- BIRC5 (baculoviral IAP repeat containing 5): chromatin immunoprecipitation assay, inferred by curator [GTRD, ReMap, TRRUST]; PMID 27924024, 29087512, 29126285, 17124180
- BRCA2 (BRCA2 DNA repair associated): chromatin immunoprecipitation assay, inferred by curator [GTRD, ReMap, TRRUST]; PMID 29087512, 18765668, 29126285, 27924024
- CCND1 (cyclin D1): chromatin immunoprecipitation assay, inferred by curator [GTRD, ReMap, TRRUST]; PMID 20821348, 29126285, 20049841, 27924024, 29087512
- CCND2 (cyclin D2): chromatin immunoprecipitation assay, inferred by curator [ReMap, TRRUST]; PMID 29087512, 29126285, 11511535
- CD1D (CD1d molecule): inferred by curator [TRRUST]; PMID 22419072, 29087512
- CD44 (CD44 molecule (IN blood group)): inferred by curator [TRRUST]; PMID 29087512, 18372343
- CD82 (CD82 molecule): chromatin immunoprecipitation assay, inferred by curator [GTRD, TRRUST]; PMID 19182791, 29087512, 27924024
- CDH1 (cadherin 1): chromatin immunoprecipitation assay, inferred by curator [GTRD, TRRUST]; PMID 21184735, 19182791, 21685935, 27924024, 18794357, 20580679 and 2 more
- CDKN1A (cyclin dependent kinase inhibitor 1A): chromatin immunoprecipitation assay, inferred by curator [GTRD, TRRUST]; PMID 18210215, 19182791, 16287849, 17172847, 15130752, 27924024 and 2 more
- CDKN2A (cyclin dependent kinase inhibitor 2A): inferred by curator [TRRUST]; PMID 23455154, 29087512
- CLDN7 (claudin 7): chromatin immunoprecipitation assay, inferred by curator [GTRD, TRRUST]; PMID 29087512, 27924024, 19277896
- COL1A2 (collagen type I alpha 2 chain): inferred by curator [TRRUST]; PMID 29087512, 16464847, 24058639
- CXCL8 (C-X-C motif chemokine ligand 8): chromatin immunoprecipitation assay, inferred by curator [GTRD, ReMap, TRRUST]; PMID 11564889, 29087512, 29126285, 27924024
- CYP3A4 (cytochrome P450 family 3 subfamily A member 4): inferred by curator [TRRUST]; PMID 29087512, 21996064
- DAND5 (DAN domain BMP antagonist family member 5): chromatin immunoprecipitation assay, inferred by curator [ReMap, TRRUST]; PMID 21636851, 29087512, 29126285
- DEFB1 (defensin beta 1): inferred by curator [TRRUST]; PMID 23185513, 29087512
- DNMT1 (DNA methyltransferase 1): chromatin immunoprecipitation assay, inferred by curator [GTRD, ReMap, TRRUST]; PMID 29126285, 29087512, 23242655, 27924024
- E2F1 (E2F transcription factor 1): chromatin immunoprecipitation assay, inferred by curator [GTRD, ReMap, TRRUST]; PMID 29087512, 29126285, 27924024, 9724731
- EGFR (epidermal growth factor receptor): inferred by curator [TRRUST]; PMID 29087512, 22025675
- EGR1 (early growth response 1): chromatin immunoprecipitation assay, inferred by curator [GTRD, ReMap, TRRUST]; PMID 27924024, 29087512, 29126285, 21983014
- EIF2AK1 (eukaryotic translation initiation factor 2 alpha kinase 1): chromatin immunoprecipitation assay, inferred by curator [GTRD, ReMap, TRRUST]; PMID 19133234, 29087512, 29126285, 27924024
- EPCAM (epithelial cell adhesion molecule): chromatin immunoprecipitation assay, inferred by curator [GTRD, ReMap, TRRUST]; PMID 20940408, 29087512, 29126285, 27924024
- ESR1 (estrogen receptor 1): inferred by curator [TRRUST]; PMID 20101232, 23242655, 21655924, 29087512, 18316616
- FOS (Fos proto-oncogene, AP-1 transcription factor subunit): chromatin immunoprecipitation assay, inferred by curator [GTRD, ReMap, TRRUST]; PMID 29087512, 29126285, 27924024, 17056544
- FZR1 (fizzy and cell division cycle 20 related 1): chromatin immunoprecipitation assay, inferred by curator [GTRD, ReMap, TRRUST]; PMID 21184735, 29126285, 19182791, 21685935, 27924024, 18794357 and 3 more
- GAD1 (glutamate decarboxylase 1): chromatin immunoprecipitation assay, inferred by curator [GTRD, TRRUST]; PMID 29087512, 27924024, 19029285
- GRIN2B (glutamate ionotropic receptor NMDA type subunit 2B): inferred by curator [TRRUST]; PMID 19081374, 29087512
- HLA-DRA (major histocompatibility complex, class II, DR alpha): chromatin immunoprecipitation assay, inferred by curator [GTRD, TRRUST]; PMID 29087512, 27924024, 11533238
- HMGCS1 (3-hydroxy-3-methylglutaryl-CoA synthase 1): chromatin immunoprecipitation assay, inferred by curator [GTRD, ReMap, TRRUST]; PMID 12626711, 29087512, 29126285, 27924024
- HSPA5 (heat shock protein family A (Hsp70) member 5): chromatin immunoprecipitation assay, inferred by curator [GTRD, ReMap, TRRUST]; PMID 19417144, 29087512, 29126285, 27924024
- ICAM1 (intercellular adhesion molecule 1): chromatin immunoprecipitation assay, inferred by curator [GTRD, ReMap, TRRUST]; PMID 12490396, 29087512, 29126285, 27924024
- IGFBP3 (insulin like growth factor binding protein 3): inferred by curator [TRRUST]; PMID 12200149, 29087512
- IL2 (interleukin 2): chromatin immunoprecipitation assay, inferred by curator [ReMap, TRRUST]; PMID 29087512, 29126285, 17056544
- KLF4 (KLF transcription factor 4): chromatin immunoprecipitation assay, inferred by curator [GTRD, TRRUST]; PMID 29087512, 27924024, 15051827
- MGMT (O-6-methylguanine-DNA methyltransferase): inferred by curator [TRRUST]; PMID 29087512, 18555750
- MICA (MHC class I polypeptide-related sequence A): inferred by curator [TRRUST]; PMID 17625602, 29087512
- MICB (MHC class I polypeptide-related sequence B): chromatin immunoprecipitation assay, inferred by curator [GTRD, ReMap, TRRUST]; PMID 29087512, 17625602, 29126285, 27924024
- MMP28 (matrix metallopeptidase 28): inferred by curator [TRRUST]; PMID 20144149, 29087512
- MMP9 (matrix metallopeptidase 9): inferred by curator [TRRUST]; PMID 29087512, 22879913
- NANOS3 (nanos C2HC-type zinc finger 3): chromatin immunoprecipitation assay, inferred by curator [GTRD, ReMap, TRRUST]; PMID 29087512, 29126285, 27924024, 22848708
- NFKB1 (nuclear factor kappa B subunit 1): chromatin immunoprecipitation assay, inferred by curator [GTRD, ReMap, TRRUST]; PMID 29087512, 29126285, 27924024, 24448807
- NOS3 (nitric oxide synthase 3): chromatin immunoprecipitation assay, inferred by curator [GTRD, TRRUST]; PMID 29087512, 27924024, 22848708
- PCNA (proliferating cell nuclear antigen): chromatin immunoprecipitation assay, inferred by curator [GTRD, ReMap, TRRUST]; PMID 29126285, 18691180, 9650586, 27924024, 29087512
- PHB1 (prohibitin 1): chromatin immunoprecipitation assay, inferred by curator [GTRD, ReMap, TRRUST]; PMID 27924024, 29087512, 29126285, 21152868
- POU5F1 (POU class 5 homeobox 1): chromatin immunoprecipitation assay, inferred by curator [GTRD, TRRUST]; PMID 29087512, 27924024, 22867868
- PSIP1 (PC4 and SRSF1 interacting protein 1): chromatin immunoprecipitation assay, inferred by curator [GTRD, ReMap, TRRUST]; PMID 27924024, 29087512, 29126285, 23386123
- PTGS2 (prostaglandin-endoperoxide synthase 2): inferred by curator [TRRUST]; PMID 17395887, 29087512
- RARB (retinoic acid receptor beta): inferred by curator [TRRUST]; PMID 14731134, 29087512
- RECK (reversion inducing cysteine rich protein with kazal motifs): chromatin immunoprecipitation assay, inferred by curator [GTRD, TRRUST]; PMID 20442303, 16377629, 29087512, 27924024
- RECQL4 (RecQ like helicase 4): chromatin immunoprecipitation assay, inferred by curator [GTRD, ReMap, TRRUST]; PMID 29087512, 29126285, 27924024, 15674334
- RELN (reelin): chromatin immunoprecipitation assay, inferred by curator [GTRD, ReMap, TRRUST]; PMID 29087512, 29126285, 27924024, 19029285
- RGS10 (regulator of G protein signaling 10): chromatin immunoprecipitation assay, inferred by curator [GTRD, ReMap, TRRUST]; PMID 29087512, 24475290, 29126285, 27924024
- RHOB (ras homolog family member B): inferred by curator [TRRUST]; PMID 29087512, 13679859
- RUNX3 (RUNX family transcription factor 3): chromatin immunoprecipitation assay, inferred by curator [GTRD, ReMap, TRRUST]; PMID 18430739, 29126285, 22274925, 18850007, 27924024, 29087512
- SERPINB5 (serpin family B member 5): chromatin immunoprecipitation assay, inferred by curator [GTRD, TRRUST]; PMID 27924024, 29087512, 10709100
- SFRP1 (secreted frizzled related protein 1): inferred by curator [TRRUST]; PMID 29087512, 23770846
- SMAD7 (SMAD family member 7): chromatin immunoprecipitation assay, inferred by curator [GTRD, ReMap, TRRUST]; PMID 24369345, 29087512, 29126285, 27924024
- SNAI2 (snail family transcriptional repressor 2): chromatin immunoprecipitation assay, inferred by curator [ReMap, TRRUST]; PMID 29087512, 29126285, 18588516
- SP1 (Sp1 transcription factor): chromatin immunoprecipitation assay, inferred by curator [GTRD, TRRUST]; PMID 21636851, 29087512, 27924024
- SPP1 (secreted phosphoprotein 1): inferred by curator [TRRUST]; PMID 20609221, 22422937, 29087512
- STAT3 (signal transducer and activator of transcription 3): chromatin immunoprecipitation assay, inferred by curator [GTRD, ReMap, TRRUST]; PMID 18611949, 29087512, 29126285, 27924024
- TERT (telomerase reverse transcriptase): chromatin immunoprecipitation assay, inferred by curator [GTRD, TRRUST]; PMID 29087512, 27924024, 19587703
- TFF1 (trefoil factor 1): chromatin immunoprecipitation assay, inferred by curator [GTRD, TRRUST]; PMID 19581286, 29087512, 27924024
- TJP1 (tight junction protein 1): chromatin immunoprecipitation assay, inferred by curator [GTRD, TRRUST]; PMID 20580679, 29087512, 27924024
- TNFRSF10A (TNF receptor superfamily member 10a): chromatin immunoprecipitation assay, inferred by curator [GTRD, ReMap, TRRUST]; PMID 29087512, 18408217, 29126285, 27924024
- TP53 (tumor protein p53): chromatin immunoprecipitation assay, inferred by curator [GTRD, ReMap, TRRUST]; PMID 27924024, 29087512, 29126285, 15130752
- TXNIP (thioredoxin interacting protein): chromatin immunoprecipitation assay, inferred by curator [GTRD, ReMap, TRRUST]; PMID 29087512, 19351825, 29126285, 27924024

Transcription factor: HDAC1 (histone deacetylase 1)
